# histone-lysine N-methyltransferase activity (GO:0018024)

Organism: Danio rerio
Source: FishEnrichr library GO Molecular Function 2018
Set type: genes annotated to a Gene Ontology molecular function

Genes (17):
kmt2d ash2l kmt2cb smyd1b setd3 smyd2b dpy30 kmt2ca wdr82 smyd2a dydc2 eed dot1l setd7 kmt5aa men1 setdb2
